# muramyl

Organism: Homo sapiens
Source: Harmonizome dataset GeneRIF Biological Term Annotations
Set type: biological term
Association: gene-biological term associations from literature-supported statements describing functions of genes
Measurement: association by literature curation

Genes (7):
- SH2B3 (SH2B adaptor protein 3)
- NLRP1 (NLR family pyrin domain containing 1)
- IL10 (interleukin 10)
- PGLYRP1 (peptidoglycan recognition protein 1)
- TLR4 (toll like receptor 4)
- NOD2 (nucleotide binding oligomerization domain containing 2)
- NOD1 (nucleotide binding oligomerization domain containing 1)
